Organism: Rattus norvegicus
Source: miEAA, MNDR precursor

microRNAs (3):
- rno-mir-10b
- rno-mir-148b
- rno-mir-362

microRNA set: Intracranial hemorrhage hypertensive
